# GPI anchor metabolic process

Organism: Bos taurus
Source: Gene Ontology annotations
Aspect: biological process
Evidence codes: IEA electronic annotation

The chemical reactions and pathways involving glycosylphosphatidylinositol anchors, molecular mechanisms for attaching membrane proteins to the lipid bilayer of cell membranes. Structurally they consist of a molecule of phosphatidylinositol to which is linked, via the C-6 hydroxyl of the inositol, a carbohydrate chain. This chain is in turn linked to the protein through an ethanolamine phosphate group, the amino group of which is in amide linkage with the C-terminal carboxyl of the protein chain, the phosphate group being esterified to the C-6 hydroxyl of the terminal mannose of the core carbohydrate chain.

Genes annotated directly: involved in, IEA (4):
- PGAP3 (post-GPI attachment to proteins phospholipase 3)
- PIGM (phosphatidylinositol glycan anchor biosynthesis class M)
- PIGW (phosphatidylinositol glycan anchor biosynthesis class W)
- PIGX (phosphatidylinositol glycan anchor biosynthesis class X)

Further genes annotated to more specific terms (26):
- A0A3Q1MBJ2
- ARV1 (ARV1 homolog, fatty acid homeostasis modulator)
- CWH43 (cell wall biogenesis 43 C-terminal homolog)
- DPM1 (dolichyl-phosphate mannosyltransferase subunit 1, catalytic)
- DPM2 (dolichyl-phosphate mannosyltransferase subunit 2, regulatory)
- E1B8W6
- G1K1P6
- MPPE1 (metallophosphoesterase 1)
- PGAP2 (post-GPI attachment to proteins 2)
- PGAP4 (post-GPI attachment to proteins GalNAc transferase 4)
- PIGA (phosphatidylinositol glycan anchor biosynthesis class A)
- PIGB (phosphatidylinositol glycan anchor biosynthesis class B)
- PIGC (phosphatidylinositol glycan anchor biosynthesis class C)
- PIGF (phosphatidylinositol glycan anchor biosynthesis class F)
- PIGG (phosphatidylinositol glycan anchor biosynthesis class G)
- PIGH (phosphatidylinositol glycan anchor biosynthesis class H)
- PIGK (phosphatidylinositol glycan anchor biosynthesis class K)
- PIGL (phosphatidylinositol glycan anchor biosynthesis class L)
- PIGN (phosphatidylinositol glycan anchor biosynthesis class N)
- PIGO (phosphatidylinositol glycan anchor biosynthesis class O)
- PIGQ (phosphatidylinositol glycan anchor biosynthesis class Q)
- PIGS (phosphatidylinositol glycan anchor biosynthesis class S)
- PIGU (phosphatidylinositol glycan anchor biosynthesis class U)
- PIGV (phosphatidylinositol glycan anchor biosynthesis class V)
- PIGY (phosphatidylinositol glycan anchor biosynthesis class Y)
- PIGZ (phosphatidylinositol glycan anchor biosynthesis class Z)

Identifier: GO:0006505
Synonyms: glycosylphosphatidylinositol metabolic process; glycosylphosphatidylinositol metabolism; GPI anchor metabolism
Parent terms: is a glycerophospholipid metabolic process; is a glycolipid metabolic process
Child terms with annotated genes: GPI anchor biosynthetic process (30)
